Transcription factor: KDM2B (lysine demethylase 2B)
Species: Homo sapiens
Database: ChEA3 tissue library, fibroblast
Content: genes co-expressed with the factor in samples of this tissue

Co-expressed genes (300):
CHST9 GAL3ST1 RTP1 PABIR3 INKA2 ZNF660 YPEL1 H2AZP3 HAVCR2 LCTL GCNA RP11-753C18.8 RP11-6J24.3 HDAC6 CTXND1 RP11-488C13.1 DDX51 AIPL1 KCNJ11 CBX4 RABL2B GNL2 GRAMD4P3 ARID3B CH507-9B2.9
HSFY2 RP11-176H8.3 RP11-483G21.3 KARS1P3 MRPL49P1 RPL26P37 GINS4 ZNF611 LAT2 CHCHD5 PACSIN3 SPATA31A7 AACS SHE ZNF431 ART3 GPRASP3 KRTAP9-6 RP13-104F24.3 IMP4 HCAR1 MSH5 KCTD18 RP11-162A23.5 TSEN54
SLC13A1 TRIM63 AC016582.2 MTF1 AP000347.2 VPS33B ARHGAP33 ZNF724 RP11-451M19.2 PRSS27 ZNF962P BCL2L14 NCKAP5 TREML2 AC009967.3 AUNIP ZNF554 KLHL25 CACNB3 TNFRSF13B CCDC62 TMPRSS3 SAC3D1 HTR7P1 AC136616.1
BCL2L11 OAZ2 OSGEP RP11-77H9.1 RPL21P106 SLC35A3 MYO18A DIPK2B MPV17L GTF3C4 ZNF347 PAQR6 C2orf15 RPAIN NOM1 RP11-796G6.1 ELOCP33 KHDC1 LRRC25 PDILT SIRPB2 RPL24P2 EBPL ACAP1 ZNF148
ASB11 SLC35G5 VKORC1L1 FRMPD1 CA1 NPAT HBG2 GABRB3 PTPN3 HCN1 ZNF763 ACBD7 MS4A7 CORO2A CTD-2542C24.2 RP11-731J8.1 IAPP FRG2 BCLAF3 ZNF8 STX7 KLHL35 THNSL1 CREG2 FBXL8
ALDH2 WFDC8 PLCXD1 PANO1 DDX12P RP11-566K19.12 NIPAL1 RDH13 PIP5K1B DNAJC5G NWD1 USP13 ZNF70 FKBP2 HSPD1P6 RANBP3 RBM20 TMEM44 HMGB1P39 RPL21P126 CASQ2 GP1BB RNF125 AC016712.1 DENND5B
TERF1P5 UGT2B11 RP11-209M4.1 CLDN16 PCDH12 CD96 GRIK1 HAP1 MOCOS MUC21 SALL4 RPL29P25 LY6G5B POLR2J2 GP5 RP11-270M14.1 CYTH4 NMUR1 AC025335.1 SVOP F11R RPS23P6 RPL15P2 GNG4 STK35
ABI2 CDK19 INAVA MKRN2OS SLAMF6 E2F3P2 AC005154.7 ZNF90 MYCN CBX2 CPSF1 CCDC88C ZNF101 ADD2 CECR2 LRRC37A17P LIN28A PHC1 ZNF283 CYP4F3 SALL2 ODAPH CCDC198 LRRN2 PRND
CLN3 GLDC AC092933.4 F2RL3 NCOR1 N4BP3 VRTN CAMKV KIF17 CXADR IGF2BP1 CCDC38 TRIM71 CYP1A2 RMND5B LNX2 KIF18B PDXP ZNF608 SEPHS1 AP1M2 KNOP1 CRIPTO CDH3 NAIF1
BEND4 FGFR2 RBM47 AK7 MPIG6B POLQ VRK3 SINHCAF JARID2 RCC2 ARFGEF3 TMEM125 EPHA1 AIF1L DENND1C RCOR2 CBLC TTLL2 CMBL ADCY1 PDZD4 TENT5B ZNF525 NLN VASH2
LIN28B TUBB2B AASS ESRP1 SORL1 NASP COBL PLEKHG4B WNK2 ZCCHC9 NANOG SYT6 KDF1 LIX1 AC022210.2 ADGRV1 IQGAP2 P3H4 KIF21B CACNA1B IGDCC3 KCNQ2 TUNAR PIPOX ADCY2
GRID2 SLC25A16 ZSCAN10 CTC-559E9.6 CLDN6 PREX2 FOXRED2 GRIK5 YBX2 SOX13 ACP7 LRRN1 UGT3A2 MAL2 CDH1 CNMD DDB2 SPRING1 SEMA6A SLC7A3 GPC2 APELA KCNK5 IL17RD LCK
